Phenotype: short radius
Species: Mus musculus
Database: Mouse Genome Informatics, Mammalian Phenotype annotations of single-gene genotypes
Description: reduced length of the short bone of the lateral forearm
Identifier: MP:0004355
Synonyms: decreased redius length
Parent terms: is a decreased length of long bones; is a decreased radius size

Genes whose perturbation gives this phenotype (40):
- Bpnt2 (3'(2'), 5'-bisphosphate nucleotidase 2): Bpnt2<Gt(RST634)Byg>/Bpnt2<Gt(RST634)Byg> PMID:18695242
- Chkb (choline kinase beta): Chkb<flp>/Chkb<flp>
- Col2a1 (collagen, type II, alpha 1): Col2a1<Rgsc856>/Col2a1<+>; Col2a1<mc13>/Col2a1<mc13> PMID:25541700
- Egr2 (early growth response 2): Egr2<tm1Pch>/Egr2<tm1Pch> PMID:8565822
- Evc (EvC ciliary complex subunit 1): Evc<tm1Jago>/Evc<tm1Jago> PMID:17660199
- Evc2 (EvC ciliary complex subunit 2): Evc2<tm1.1Vlrp>/Evc2<tm1.1Vlrp> PMID:23026747; Evc2<tm1.1Mis>/Evc2<tm1.1Mis> PMID:26219237
- Evx2 (even-skipped homeobox 2): Evx2/Hoxd13<tm5.1(Hoxd11/lacZ)Ddu>/Evx2/Hoxd13<tm5.1(Hoxd11/lacZ)Ddu> PMID:8674109
- Fbn1 (fibrillin 1): Fbn1<tm3.2Lysa>/Fbn1<tm3.2Lysa> PMID:22242013
- Fgf18 (fibroblast growth factor 18): Fgf18<tm1Sjt>/Fgf18<tm1Sjt> PMID:11937494
- Fgf9 (fibroblast growth factor 9): Fgf9<Eks>/Fgf9<Eks> PMID:12140681
- Flnb (filamin, beta): Flnb<tm1Vshn>/Flnb<tm1Vshn> PMID:17510210
- Foxc1 (forkhead box C1): Foxc1<ch>/Foxc1<ch>
- Gdf5 (growth differentiation factor 5): Gdf5<brp>/Gdf5<brp> PMID:908358
- Gli2 (GLI-Kruppel family member GLI2): Gli2<tm1Alj>/Gli2<tm1Alj> PMID:9006072
- Gli3 (GLI-Kruppel family member GLI3): Gli3<Xt-J>/Gli3<Xt-J> PMID:9006072
- Hoxa11 (homeobox A11): Hoxa11<tm1Mrc>/Hoxa11<tm1Mrc> PMID:12217321; Hoxa11<tm2.1(Hoxa13)Ssp>/Hoxa11<tm2.1(Hoxa13)Ssp> PMID:11688568; Hoxa11<tm1Ssp>/Hoxa11<tm1Ssp> PMID:11688568
- Hoxd13 (homeobox D13): Evx2/Hoxd13<tm5.1(Hoxd11/lacZ)Ddu>/Evx2/Hoxd13<tm5.1(Hoxd11/lacZ)Ddu> PMID:8674109
- Ift172 (intraflagellar transport 172): Ift172<avc1>/Ift172<avc1> PMID:21653639
- Lnpk (lunapark, ER junction formation factor): Lnpk<Ul>/Lnpk<Ul> PMID:8978061
- Nabp2 (nucleic acid binding protein 2): Nabp2<tm1.2Kkha>/Nabp2<tm1.2Kkha> PMID:23408915
- Nipbl (NIPBL cohesin loading factor): Nipbl<tm1.2Hpt>/Nipbl<+> PMID:24700590
- Npr2 (natriuretic peptide receptor 2): Npr2<cn>/Npr2<cn> PMID:5713631
- Ofd1 (OFD1, centriole and centriolar satellite protein): Ofd1<tm1Bfra>/Ofd1<tm1Bfra> PMID:20920500
- Pappa2 (pappalysin 2): Pappa2<tm1.1Jkcs>/Pappa2<tm1.1Jkcs> PMID:23457539
- Pbxip1 (pre B cell leukemia transcription factor interacting protein 1): Pbxip1<em1Smoc>/Pbxip1<em1Smoc> PMID:30659184
- Pds5b (PDS5 cohesin associated factor B): Pds5b<tm1Jmi>/Pds5b<tm1Jmi> PMID:17652350
- Phex (phosphate regulating endopeptidase homolog, X-linked): Phex<Ska1>/Phex<+> PMID:12414538; Phex<Ska1>/Y PMID:12414538
- Pkdcc (protein kinase domain containing, cytoplasmic): Pkdcc<tm1.1Mask>/Pkdcc<tm1.1Mask> PMID:19465597; Pkdcc<tm1Belo>/Pkdcc<tm1Belo> PMID:21553379
- Postn (periostin, osteoblast specific factor): Postn<tm1Sjc>/Postn<tm1Sjc> PMID:16314533
- Prrx1 (paired related homeobox 1): Prrx1<tm1Tex>/Prrx1<tm1Tex> PMID:7758948
- Pthlh (parathyroid hormone-like peptide): Pthlh<tm1Fbe>/Pthlh<tm1Fbe> PMID:14751559
- Ror2 (receptor tyrosine kinase-like orphan receptor 2): Ror2<tm1Gdy>/Ror2<tm1Gdy> PMID:10700181; Ror2<tm1Ymi>/Ror2<tm1Ymi> PMID:14745966
- Rpl38 (ribosomal protein L38): Rpl38<Ts>/Rpl38<+>
- Sfrp2 (secreted frizzled-related protein 2): Sfrp2<tm1.1Brle>/Sfrp2<tm1.1Brle> PMID:18446812
- Slc10a7 (solute carrier family 10 (sodium/bile acid cotransporter family), member 7): Slc10a7<tm1a(EUCOMM)Hmgu>/Slc10a7<tm1a(EUCOMM)Hmgu> PMID:30082715
- Tbx15 (T-box 15): Tbx15<tm1Akis>/Tbx15<tm1Akis> PMID:15652702
- Tgfb2 (transforming growth factor, beta 2): Tgfb2<tm1Doe>/Tgfb2<tm1Doe> PMID:9217007
- Tnni2 (troponin I, skeletal, fast 2): Tnni2<tm1Sgao>/Tnni2<tm1Sgao> PMID:25340332
- Vkorc1 (vitamin K epoxide reductase complex, subunit 1): Vkorc1<tm1.1Jobg>/Vkorc1<tm1.1Jobg> PMID:19492146
- Wnt5a (WNT family member 5A): Wnt5a<tm1Amc>/Wnt5a<tm1Amc> PMID:10021340
